# LMO4

Organism: Homo sapiens
Source: Enrichr library Transcription Factor PPIs
Set type: proteins that physically interact with the named protein or belong to its complex

Genes (30):
PLK1 CSNK2B ITSN1 PITPNB SMAD9 KIF3B NHLH1 DDB1 SSBP2 MERTK SEC24D TINAGL1 LDB2 BRCA1 ESR1 GSK3B ZNF675 RPS6KA6 MTA1 DEAF1 HDAC2 RBBP8 NFYC CTBP1 KPNA1
LDB1 GADD45A TSEN15 HDAC1 TCF21
